Organism: Homo sapiens
Source: ChEA3, ARCHS4 co-expression library
Content: the 300 genes whose expression follows the factor's most closely across public RNA-seq samples

Co-expressed genes (300):
CDY1, CDY2A, PRYP4, XKRY, H2BW1, TBL1YP1, XKRYP7, BPY2, BPY2B, BPY2C, PRYP3, SLC26A8, ARGFX, TCF23, U2AF2, CFTRP3, PKD1L2, ZNF556, ZBTB8B, SPATA6L, OLA1P3, DAZ4, HCAR1, MCF2L2, ZNF713,
ZNF793, UPF1, FAM221A, TUBD1, KIR3DX1, GANAB, ATXN7L3, NACC1, AP4S1, HDGF, APH1A, NPFFR1, SZRD1, EFCAB6, ZNF774, CA5A, CATSPER4, HTN1, PPP5D1P, MOGS, CCDC122, FOXL2NB, CATSPERG, FAM228B, KIF6,
LPO, TSLIG3C, BCAS4, TRAF7, NELFB, PCDHA4, PRPF19, ZNF891, ISY1-RAB43, ZPBP, IZUMO2, TRIM73, BAG6, PRKCSH, ASZ1, NOP9, OR7D2, KCNV1, HNRNPL, RILPL1, TIGD1, MORN3, NXNL2, ZNF431, LHFPL5,
HSFY1, CFAP69, INPPL1, CATSPER2, NUCB1, MINK1, TMEM266, EIF4G1, FAM227A, WDR1, ZNF716, HNRNPUL1, CATSPER3, CCDC169, SMG5, PRRC2A, GALR1, GTF2IRD2, ASPA, CAPNS1, RAB1B, EFCAB3, MGAT4B, FER1L5, ZNF674,
RGPD5, LRRC57, ZNF382, WTIP, NPAP1, NFE2L1, GNB1, ADGRD2, NUGGC, ARF3, GNB2, GTF2IP7, TLCD2, RAB35, PBX2, KLC3, ZDHHC15, ACOT11, SDF4, MPV17L, CENPB, ZNF665, ZNF471, F2RL3, TMEM213,
TPH2, PTPA, TMC2, MEIOC, ZNF8, TMEM105, INTS1, ABCA9, LRRC59, FAM120A, INTU, YKT6, TBL1Y, LASP1, CHMP4B, EPPIN, BLTP2, ZNF554, SEPTIN9, CCDC30, TRIM28, STK33, AKT1, ZNF14, CLUH,
PDCD6IPP2, GLIPR1L2, ZNF557, TMEM212, SNRNP70, ZDHHC5, STPG1, TAOK2, INO80C, AKR1B15, FLII, MYH9, RAD23B, PPP6R1, HTRA4, DAZAP1, PPP1R9B, ZNF99, RAB5C, IAH1, GLYR1, ERF, POU5F2, IL1RAPL2, SLC14A2,
POLN, SH3BP5L, ZNF506, P4HB, ZNF829, EEF2, EYS, HNRNPUL2-BSCL2, USP5, TCAF2, HNRNPUL2, TMPRSS11BNL, ZNF626, PKM, TKT, ARHGDIA, KDM5C, GADL1, HYKK, ATP1A4, ZNF385C, MOGAT3, VWA5B1, MAZ, ASB3,
MRPS17P1, ZNF883, KCTD19, KCNJ5, FBXO15, CYP27C1, ACTN4, ZNF670-ZNF695, CFAP221, LRRD1, UBTF, PCNX3, ZNF568, GPR137C, TMEM259, GCN1, YBX1, ZNF419, SCRIB, SART1, IL1RAPL1, PRDM7, ACBD7, ZNF598, PNPLA6,
SMARCD2, ABHD18, STMND1, CCDC40, SLC36A2, LRRC74B, SEC61A1, RNFT2, ZNF383, CYP46A1, RPL12, ANAPC2, MAGI2, CTDNEP1, STRC, EFCAB12, GLB1L3, DELEC1, ZBTB8A, INSL6, ZNF483, SLC52A1, TEX9, IGFL4, IDO2,
PDE11A, ADAMTSL3, CATSPERB, PCDHGA8, DDX25, P2RX5-TAX1BP3, SLC22A25, PCBD2, TOGARAM2, OPRD1, PDE4C, GRINA, HNRNPAB, PES1, LINC02210, CIC, TMEM236, IRAK1, LMNB2, ATP8B3, SLFN12L, DNAJC5, C5AR2, RUFY2, USHBP1,
EIF5A, ZNF969P, CA5B, DVL1, PLA2G4C, SLC4A2, SBF1, PTGES3L, CFAP92, CCDC90B, BCL2L14, ABHD1, ZNF519, MLEC, PCDHA9, KIAA2012, WFDC1, ACOXL, DRC8, ZNF667, RPS6KA4, ARSG, NOS1, ZNF442, AGO3

Transcription factor: ZNF555 (zinc finger protein 555)
